# sphingolipid biosynthetic process

Organism: Xenopus laevis
Source: Gene Ontology annotations
Aspect: biological process
Evidence codes: IEA electronic annotation; ISS sequence or structural similarity

The chemical reactions and pathways resulting in the formation of sphingolipids, any of a class of lipids containing the long-chain amine diol sphingosine or a closely related base (a sphingoid).

Genes annotated directly (1):
- sptssb.L (serine palmitoyltransferase small subunit B L homeolog): acts upstream of or within, ISS

Genes annotated directly: acts upstream of or within, IEA (9):
- b3gnt5.L (UDP-GlcNAc:betaGal beta-1,3-N-acetylglucosaminyltransferase 5 L homeolog)
- b3gnt5.S (UDP-GlcNAc:betaGal beta-1,3-N-acetylglucosaminyltransferase 5 S homeolog)
- degs1.L (delta(4)-desaturase, sphingolipid 1 L homeolog)
- degs1.S (delta(4)-desaturase, sphingolipid 1 S homeolog)
- degs2.L (delta(4)-desaturase, sphingolipid 2 L homeolog)
- degs3.L (degenerative spermatocyte homolog 3, lipid desaturase L homeolog)
- degs3.S (degenerative spermatocyte homolog 3, lipid desaturase S homeolog)
- kdsr.L (3-ketodihydrosphingosine reductase L homeolog)
- sptlc1.L (serine palmitoyltransferase, long chain base subunit 1 L homeolog)

Further genes annotated to more specific terms (26):
- acer2.L (alkaline ceramidase 2 L homeolog)
- cers3.S (ceramide synthase 3 S homeolog)
- samd8.S (sterile alpha motif domain containing 8 S homeolog)
- st3gal8.S (ST3 beta-galactoside alpha-2,3-sialyltransferase 8 S homeolog)
- cers6.L (ceramide synthase 6 L homeolog)
- st3gal2.L (ST3 beta-galactoside alpha-2,3-sialyltransferase 2 gene 1 L homeolog)
- cers2.S (ceramide synthase 2 S homeolog)
- st6galnac6.S (ST6 (alpha-N-acetyl-neuraminyl-2,3-beta-galactosyl-1,3)-N-acetylgalactosaminide alpha-2,6-sialyltransferase 6 S homeolog)
- smpd4.L (sphingomyelin phosphodiesterase 4 L homeolog)
- cers5.S (ceramide synthase 5 S homeolog)
- acer3.S (alkaline ceramidase 3 S homeolog)
- fa2h.S (fatty acid 2-hydroxylase S homeolog)
- acer3.L (alkaline ceramidase 3 L homeolog)
- st8sia1.L (ST8 alpha-N-acetyl-neuraminide alpha-2,8-sialyltransferase 1 L homeolog)
- acer2.S (alkaline ceramidase 2 S homeolog)
- acer1.L (alkaline ceramidase 1 L homeolog)
- st3gal1.S (ST3 beta-galactoside alpha-2,3-sialyltransferase 1 S homeolog)
- st3gal8.L (ST3 beta-galactoside alpha-2,3-sialyltransferase 8 L homeolog)
- smpd1.L (sphingomyelin phosphodiesterase 1 L homeolog)
- fa2h.L (fatty acid 2-hydroxylase L homeolog)
- cers1.S (ceramide synthase 1 S homeolog)
- st3gal1.L (ST3 beta-galactoside alpha-2,3-sialyltransferase 1 L homeolog)
- cers3.L (ceramide synthase 3 L homeolog)
- st3gal2.S (ST3 beta-galactoside alpha-2,3-sialyltransferase 2 gene 1 S homeolog)
- cers5.L (ceramide synthase 5 L homeolog)
- cers1.L (ceramide synthase 1 L homeolog)

Identifier: GO:0030148
Synonyms: sphingolipid anabolism; sphingolipid biosynthesis; sphingolipid formation; sphingolipid synthesis
Parent terms: is a sphingolipid metabolic process; is a lipid biosynthetic process
Child terms with annotated genes: glycosphingolipid biosynthetic process (8); ceramide biosynthetic process (21); sphingoid biosynthetic process (5)
